Reynolds Syndrome
Rattus norvegicus, Rat Genome Database disease ontology annotations

Identifier: DOID:9003114
Synonyms: PRIMARY BILIARY CIRRHOSIS, SCLERODERMA, RAYNAUD DISEASE, AND TELANGIECTASIA
Parent terms: is a Raynaud disease; is a primary biliary cholangitis; is a telangiectasis; is a systemic scleroderma
Evidence codes: ISO sequence orthology

Genes annotated directly (1):
- Lbr (lamin B receptor): ISO from OMIM; ISO from ClinVar PMID:18382993
